microRNA: rno-miR-342-3p
Species: Rattus norvegicus
Database: miRDB v6.0
Method: targets predicted by MirTarget, scored from 50 to 100; a score above 80 is most likely real

Predicted targets, score 80 to 90 (43):
Adarb1 Akr1b7 Ankrd17 Arhgef9 Arl5b Bspry Cisd2 Cxcr3 Ddx3y Dkk1 Dnajb1 Emcn Fam219a Gk2 Kdsr Mybph Mylk2 Otud3 Pard6b Pck2 Pdgfra Pgrmc2 Phaf1 Pheta2 Pip4p2
Plk2 Prpf38b Prr15 Ptprc Ptprz1 Qrfprl Rab5c Slc41a2 Slc6a4 Sox6 Spag7 Stox2 Ttbk2 Ube2d2b Ubn1 Vsig8 Wdr77 Zfp275

Predicted targets, score 90 to 100 (21):
Id4 Wasl Acot4 Bfar Pfkfb2 Esf1 Tfdp2 P2ry2 Mrfap1 Gxylt1 Kcna4 Elavl2 Socs6 Myf6 Ntaq1 Depdc1 Ankrd49 Acvr1b Atg10 Slc39a13 Dmtn
